condensin complex
Canis lupus familiaris, Gene Ontology annotations

A multisubunit protein complex that plays a central role in chromosome condensation in meiosis and mitosis.

Identifier: GO:0000796
Parent terms: is a protein-containing complex; part of chromosome
Aspect: cellular component
Evidence codes: IBA biological aspect of ancestor; IEA electronic annotation

Genes annotated directly (8):
- NCAPG (non-SMC condensin I complex subunit G): part of, IEA; IBA
- NCAPD3 (non-SMC condensin II complex subunit D3): part of, IEA; IBA
- NCAPD2 (non-SMC condensin I complex subunit D2): part of, IBA; IEA
- NCAPH2 (non-SMC condensin II complex subunit H2): part of, IBA; IEA
- NCAPH (non-SMC condensin I complex subunit H): part of, IEA; IBA
- SMC4 (structural maintenance of chromosomes 4): part of, IEA
- SMC2 (structural maintenance of chromosomes 2): part of, IBA; IEA
- NCAPG2 (non-SMC condensin II complex subunit G2): part of, IEA
